Organism: Homo sapiens
Source: Harmonizome dataset CTD Gene-Disease Associations
Set type: disease
Association: gene-disease associations by manual literature curation
Measurement: association by literature curation

Genes (17):
- FGA (fibrinogen alpha chain)
- HABP2 (hyaluronan binding protein 2)
- F2 (coagulation factor II, thrombin)
- MTHFR (methylenetetrahydrofolate reductase)
- F8 (coagulation factor VIII)
- SERPIND1 (serpin family D member 1)
- THBD (thrombomodulin)
- SERPINA10 (serpin family A member 10)
- F7 (coagulation factor VII)
- PROC (protein C, inactivator of coagulation factors Va and VIIIa)
- PLG (plasminogen)
- SERPINC1 (serpin family C member 1)
- CYP2C9 (cytochrome P450 family 2 subfamily C member 9)
- THBS1 (thrombospondin 1)
- CAT (catalase)
- COL1A1 (collagen type I alpha 1 chain)
- VCAM1 (vascular cell adhesion molecule 1)

Set: Thrombophilia
OMIM mapping confirmed by DO. [LS]. (Human Disease Ontology, DOID_2452)
Link: http://ctdbase.org/detail.go?type=disease&acc=MESH:D019851
